neuromuscular junction development, skeletal muscle fiber
Bos taurus, Gene Ontology annotations

A process that is carried out at the cellular level which results in the assembly, arrangement of constituent parts, or disassembly of a neuromuscular junction that targets a skeletal muscle fiber.

Identifier: GO:0098529
Parent terms: is a neuromuscular junction development; part of skeletal muscle fiber development
Aspect: biological process
Evidence codes: IEA electronic annotation

Genes annotated directly (1):
- CNTNAP1 (contactin associated protein 1): involved in, IEA
